GO term: positive regulation of gene expression
Species: Canis lupus familiaris
Database: Gene Ontology annotations
Description: Any process that increases the frequency, rate or extent of gene expression. Gene expression is the process in which a gene's coding sequence is converted into a mature gene product (protein or RNA).
Identifier: GO:0010628
Parent terms: is a regulation of gene expression; is a positive regulation of macromolecule biosynthetic process
Regulates: positively regulates gene expression
Child terms with annotated genes: positive regulation of cytokine production (262); positive regulation of production of molecular mediator of immune response (63); negative regulation of heterochromatin formation (6); positive regulation of RNA splicing (19); positive regulation of translation (80); negative regulation of post-transcriptional gene silencing (6); negative regulation of gene silencing by regulatory ncRNA (8); positive regulation of oxytocin production (1); positive regulation of gene expression, epigenetic (38); negative regulation of mRNA catabolic process (48); positive regulation of protein maturation (14); positive regulation of miRNA processing (4); positive regulation of 3'-UTR-mediated mRNA stabilization (3)
Aspect: biological process
Further genes annotated only to more specific terms: 414
Evidence codes: IBA biological aspect of ancestor; IEA electronic annotation; ISS sequence or structural similarity

Genes annotated directly (5):
- TGFB1 (transforming growth factor beta 1): involved in, IEA; ISS
- A0A8I3RUT4: involved in, IBA; IEA
- ZBTB7B (zinc finger and BTB domain containing 7B): involved in, IBA; IEA
- LGALS9 (galectin 9): involved in, IBA; IEA
- PDE2A (phosphodiesterase 2A): involved in, IBA

Genes annotated directly: involved in, IEA (196):
MAP2K2, GSK3A, WNT6, CLDN19, CSF1, SLC38A2, INHBA, MED23, MAFG, ATM, ATP13A2, WNT16, IL4, ITGB8, ALOX12B, EGR1, ADM2, IL18, AVP, AGR2, VDR, AGER, DGKQ, PRKN, NTRK3,
GSK3B, DKK1, EMILIN1, FUBP3, GATA2, SLC6A4, CRP, PRL, EIF2AK3, GDF7, IL34, HMGB2, MAP2K1, NGF, RGCC, DNMT1, LOC100856339, TTN, FMR1, ATF3, SLC26A9, CSF2, CALCOCO1, ANGPT1, TLR2,
ATF4, PLSCR1, CLDN3, POU4F1, RDX, PAX6, HFE, LEF1, NOTCH1, CTCFL, ZNF580, TLE1, MYLK2, MITF, DDRGK1, EGF, TLR9, PSEN1, IL36G, CTCF, WNT5A, IL1B, GPER1, CTSH, TLR3,
NOG, OCLN, PABPC1L, HAND2, PAWR, INS, ERP29, AMH, MED1, NR0B2, IKBKE, TRIM6, HGS, PTPN22, TREM2, ADTRP, IL36B, MLLT6, RARA, PDCD10, TGFBR3, IL38, TLR4, HOXD3, HINFP,
WT1, TWIST1, PKP1, TMEM119, IL1A, ID3, ARRB2, BRAF, WNT3A, SOX11, LOC119874625, MEF2A, CITED1, GATA4, MBIP, CLDN5, PKD2, MED26, FCER2, ID2, CITED2, BMP7, KRAS, SFRP4, ATF2,
PLCG2, DROSHA, SP1, RNF207, NKX3-1, CAV1, MYOM1, CDH5, WNT3, TRAF2, LRP3, CALR, YAP1, NFE2L2, CYP26B1, MYD88, SMO, CALCR, MAZ, TGFB2, HOXA5, SH3PXD2B, PDCL3, RAB27A, VSIR,
ID1, BCL3, HIF1A, PHB1, DNMT3B, RELA, TP53INP1, POU3F1, HPN, DNAJA4, BRCA1, RPS3, FN1, HCFC1, RIPK1, SEC16B, EPB41L4B, OSR1, CD28, ZPR1, EPHX2, MYOCD, GAS6, STAT3, BMP4,
SMAD4, CD36, ODAM, E2F1, DLL4, GDF2, MYCN, PIK3CD, IFNG, TRPV4, MT-III, NFATC2, VPS35, GATA5, TNF, NAT8, SPI1, IKBKG, EZR, CUX2, CD34

Genes annotated directly: involved in, ISS (6):
- AR (androgen receptor)
- AVPR2 (arginine vasopressin receptor 2)
- CCL3 (chemokine (C-C motif) ligand 3)
- SOX9 (SRY-box transcription factor 9)
- SRY (sex determining region Y)
- TFAP2B (transcription factor AP-2 beta)

Complexes and other annotated entities (1):
- familiaris (dog) lncRNA (ENSCAFG00845029920.1): involved in, IEA
